# DRAP1 (DR1 associated protein 1)

Organism: Homo sapiens
Source: ChEA3 tissue library, endocrine glands
Content: genes co-expressed with the factor in samples of this tissue

Co-expressed genes (300):
UBTD1, HRAS, GIPC1, PPDPF, SF3A2, C19orf33, CCDC85B, CTDNEP1, TSPAN4, TSPO, TMEM54, CTXN1, RPUSD1, SART1, XKR8, CHST14, EMD, TCF3, RALY, CYBA, PDLIM4, EFEMP2, TMED9, UBALD2, CAPNS1,
PHC2, NFKBIL1, CRIP2, KDELR1, CNN2, TRIM28, C1QL1, SYCE1L, NELFB, KRT18, CPTP, CDK16, AGRN, FXYD5, AGPAT2, DLX3, GJB3, NBL1, ZNF575, SLC2A4RG, PRKCSH, HM13, DAP, IGFBP4, OGFR,
PHLDA3, DNLZ, TAX1BP3, CD151, S100A6, FAM89B, CAPZB, ADAM15, ARHGDIA, CDC42EP2, CDC37, TBC1D2, REXO4, ADISSP, MGAT4B, TICAM1, PSMC3, PANX2, G6PD, SDF4, LRRC20, EHD1, B3GALT6, NT5DC2, GRINA,
EIF3I, AIP, SF3B4, S100A3, U2AF2, MARVELD1, S100A5, SH3GL1, S100A10, B4GALT2, GNB2, CLPTM1L, DVL1, TOR4A, TMEM92, TINAGL1, RPL8, RNPEP, HNRNPAB, SEMA3F, GPAA1, PRKAR1B, NRGN, SQOR, ZNF865,
SCAF1, IER3, PRPF19, PFKP, CAPN1, VASN, FTSJ1, PUF60, SF1, ATAD3A, RTN4R, MEN1, RAB11B, SSH3, MRPL38, S100A16, MRPL28, NCSTN, SMPD2, TRIR, JPT2, IGSF8, TRAPPC3, SCRIB, NENF,
PSMD13, PHLDA2, AC012314.1, AC012314.2, AC012314.3, AC012314.4, AC012314.5, AC012314.6, CITED4, RPL14, ZDHHC18, SCARA3, PROSER2, DYNC2I2, TMEM238, RPL29, FOXP4, CENPB, HGH1, ECI1, RASSF7, INO80B-WBP1, KRT8, AGPAT1, CORO1B,
F8A1, RIC8A, MZT2B, KIF22, TMUB1, CCHCR1, ZNF668, EPS8L2, SCARF2, TNIP2, MYDGF, COXFA4L2, BASP1, PPP1R14B, BAX, TAGLN2, BOK, MOB2, AXIN1, RRP9, UXS1, RSPO4, VARS1, VASP, MAP3K11,
RPL12, ARHGAP23, GTF2F1, EFHD1, SLC16A3, TCF19, PIGT, RHOD, EIF5A, NACC1, PTMA, AGTRAP, AHCY, KRT78, TSSC4, BTBD6, SSBP4, COPZ2, RPL6, RPLP2, SLC75A1, KRT19, RELA, SZRD1, SHKBP1,
PYGB, SH2B2, EPHA2, PCDHGC3, ERFE, ABHD16B, HDGF, CRIP1, CDC25B, ZNF598, VEGFC, PPARD, ZNF784, ARL8A, RP11-134F2.8, RPL26, COXFA4L3, GSK3A, ABHD12, EIF3B, CHMP6, ZNF579, ZMYND19, TRAF2, TMED3,
PPM1G, MUC1, RAB5C, TMEM214, PFDN6, ZNF768, PPIC, TBL3, CIMIP2C, RNF224, HIRIP3, GIT1, TPD52L2, TP53I3, ALOX15B, PCK2, LAMB3, SIRT6, FPGS, IRX2-DT, ZNF524, PIAS3, RPS6KA4, EEF1D, BOP1,
LMF2, STXBP2, EFHD2, AIDA, MAF1, EIF3G, SARS1, BAIAP2, CSK, TUBB6, ATXN7L3, NHERF2, ZDHHC8, EIF3D, ZNF428, RP4-539M6.19, RP11-697E2.6, PDLIM7, TIMP1, FKBP8, TMEM141, ARPC5L, RHBDF1, FCF1P2, PPP1R11,
CDK11B, RTN4RL2, RPS7, CSPG5, C11orf68, TRAPPC1, HNRNPUL2, OR2W3, CIB1, CARM1, NUDT8, ZDHHC5, S100A1, TRAF4, CTSZ, CERCAM, PRR14, SNAPC4, ARL9, SLC35C1, PHGDH, ABHD17A, NECTIN1, DEGS1, ZC3H3
